# mRNA binding

Organism: Canis lupus familiaris
Source: Gene Ontology annotations
Aspect: molecular function
Evidence codes: IBA biological aspect of ancestor; IEA electronic annotation; ISS sequence or structural similarity

Binding to messenger RNA (mRNA), an intermediate molecule between DNA and protein. mRNA includes UTR and coding sequences, but does not contain introns.

Genes annotated directly (1):
- TDRD7 (tudor domain containing 7): enables, ISS

Genes annotated directly: enables, IEA (94):
A0A8I3PDN4, A0A8I3Q5X1, ADARB2, AGO2, AQR, ARC, ATXN2, ATXN2L, CALR, CAPRIN1, CASC3, CDC40, CLUH, COPA, CSTF2, DAZAP1, DCP1A, DENR, DHX33, DHX9, DPPA5, EIF2A, EIF3A, EIF4G2, ELAVL4,
FMR1, FXR1, FXR2, FYTTD1, G3BP1, GPATCH8, GRSF1, HDLBP, HNRNPM, IGF2BP1, JRK, KHDRBS1, KHDRBS3, KHSRP, LIN28B, LOC119874741, LRPPRC, LSM14A, LUC7L, LUC7L2, LUC7L3, METTL14, METTL3, NOCT, NUDT16,
NUDT21, NUP98, PIWIL2, PPP1R21, PUM1, PUM2, RAVER1, RAVER2, RBFOX2, RBFOX3, RBM19, RBM25, RBM28, RBM38, RBM5, RIDA, RPS13, RPS26, RPS3, SAMD4A, SF3B1, SF3B6, SNRPC, SRSF1, STAU1,
STAU2, STRAP, TACO1, TENT4A, TENT4B, THOC5, TPR, UPF3B, YTHDF2, YTHDF3, ZAR1, ZAR1L, ZC3H12A, ZC3H12B, ZC3H12C, ZC3H15, ZFP36, ZFP36L1, ZFP36L2

Genes annotated directly: enables, IBA; IEA (71):
- RBM4B (RNA binding motif protein 4B)
- SSB (small RNA binding exonuclease protection factor La)
- LOC119876038 (protein lin-28 homolog A)
- SNRNP70 (small nuclear ribonucleoprotein U1 subunit 70)
- SRSF5 (serine and arginine rich splicing factor 5)
- LSM1 (LSM1 homolog, mRNA degradation associated)
- SNRNP35 (small nuclear ribonucleoprotein U11/U12 subunit 35)
- EIF4ENIF1 (eukaryotic translation initiation factor 4E nuclear import factor 1)
- LOC102153485 (testis-expressed protein 13B)
- RPL35 (ribosomal protein L35)
- PTBP2 (polypyrimidine tract binding protein 2)
- RC3H2 (ring finger and CCCH-type domains 2)
- N4BP1 (NEDD4 binding protein 1)
- RPL13A (ribosomal protein L13a)
- RPL24 (ribosomal protein L24)
- LSM8 (LSM8 homolog, U6 small nuclear RNA associated)
- MSI2 (musashi RNA binding protein 2)
- ZC3H12D (zinc finger CCCH-type containing 12D)
- SRSF9 (serine and arginine rich splicing factor 9)
- THOC2 (THO complex subunit 2)
- RBFOX1 (RNA binding fox-1 homolog 1)
- KHDRBS2 (KH RNA binding domain containing, signal transduction associated 2)
- ALYREF (Aly/REF export factor)
- A0A8I3PDC8
- LOC119865722 (YTH domain-containing family protein 1-like)
- SRSF6 (serine and arginine rich splicing factor 6)
- CSTF3 (cleavage stimulation factor subunit 3)
- CSTF2T (cleavage stimulation factor subunit 2 tau variant)
- EIF4A3 (eukaryotic translation initiation factor 4A3)
- A0A8I3PS29
- DCP1B (decapping mRNA 1B)
- EIF4G1 (eukaryotic translation initiation factor 4 gamma 1)
- EIF4G3 (eukaryotic translation initiation factor 4 gamma 3)
- MRPL12 (mitochondrial ribosomal protein L12)
- SRRM4 (serine/arginine repetitive matrix 4)
- ESRP1 (epithelial splicing regulatory protein 1)
- SRRM3 (serine/arginine repetitive matrix 3)
- SAMD4B (sterile alpha motif domain containing 4B)
- NCBP1 (nuclear cap binding protein subunit 1)
- LARP6 (La ribonucleoprotein 6, translational regulator)
- LOC119867317 (40S ribosomal protein S26-like)
- A0A8I3QM43
- MSI1 (musashi RNA binding protein 1)
- G3BP2 (G3BP stress granule assembly factor 2)
- NANOS2 (nanos C2HC-type zinc finger 2)
- RBM15 (RNA binding motif protein 15)
- SRRM2 (serine/arginine repetitive matrix 2)
- HNRNPLL (heterogeneous nuclear ribonucleoprotein L like)
- ESRP2 (epithelial splicing regulatory protein 2)
- RC3H1 (ring finger and CCCH-type domains 1)
- A0A8I3RU64
- TEX13D (TEX13 family member D)
- EIF2S2 (eukaryotic translation initiation factor 2 subunit beta)
- A0A8I3QB85
- A0A8I3P0Q5
- QKI (QKI, KH domain containing RNA binding)
- KHNYN (KH and NYN domain containing)
- POLDIP3 (DNA polymerase delta interacting protein 3)
- NYNRIN (NYN domain and retroviral integrase containing)
- TEX13B (testis expressed 13B)
- NOVA2 (NOVA alternative splicing regulator 2)
- MYEF2 (myelin expression factor 2)
- SRBD1 (S1 RNA binding domain 1)
- LOC612587 (eukaryotic translation initiation factor 2 subunit 2-like)
- SF1 (splicing factor 1)
- PUM3 (pumilio RNA binding family member 3)
- RBM14 (RNA binding motif protein 14)
- YTHDC1 (YTH N6-methyladenosine RNA binding protein C1)
- LSM14B (LSM family member 14B)
- MRPL13 (mitochondrial ribosomal protein L13)
- SUPT5H (SPT5 homolog, DSIF elongation factor subunit)

Genes annotated directly: enables, IBA (65):
CIRBP, RBM15B, LOC100687756, TRA2A, CPSF7, DDX21, CNBP, LOC491817, LOC100856028, ZCCHC13, UTP20, RBPMS, DDX5, A0A8I3S302, A0A8I3P8X0, ZNF638, CELF6, ZC3H11A, NANOS1, C12orf50, A0A8I3S624, CELF4, DDX39A, SRSF10, A0A8I3Q5U1,
HNRNPR, SCAF8, TRA2B, DND1, NANOS3, SPEN, DDX17, SRSF7, PTBP1, DDX20, PEG10, DDX59, RBM46, LOC479071, DDX23, A1CF, DDX25, RBM20, A0A8I3RUZ1, RBMX, PCBP2, CELF5, A0A8I3RY09, PCBP4, DDX6,
SRSF3, NOVA1, HNRNPL, ACTR8, PTBP3, DDX50, DDX39B, RBM47, LOC119876134, DDX43, A0A8I3NY26, MRPS7, A0A8I3MDV1, DDX41, CELF3

Genes annotated directly: enables, IEA; IBA (7):
- PCF11 (PCF11 cleavage and polyadenylation factor subunit)
- SLBP (stem-loop histone mRNA binding protein)
- RBM42 (RNA binding motif protein 42)
- EDC3 (enhancer of mRNA decapping 3)
- RBM8A (RNA binding motif protein 8A)
- SLBP2 (uncharacterized LOC474694)
- NCBP3 (nuclear cap binding subunit 3)

Further genes annotated to more specific terms (82):
A0A8I3MFT5, A0A8I3MGC6, A0A8I3MRI2, A0A8I3N1C0, A0A8I3N2X6, A0A8I3NI14, A0A8I3PE01, A0A8I3PHV7, A0A8I3PN41, A0A8I3PTV3, A0A8I3RR07, A0A8I3RXL1, A0A8I3S358, ACO1, ANGEL2, AUH, BOLL, BTG4, CARHSP1, CCT5, CELF1, CPEB1, CPEB2, CPEB3, CPEB4,
CPSF1, CRYZ, CSDC2, DAZL, DHX36, EIF3D, ELAVL1, ELAVL2, ELAVL3, ETF1, EXOSC4, EXOSC7, EXOSC8, EXOSC9, FUBP3, GEMIN5, GNL3, HNRNPA1, HNRNPA2B1, IGF2BP2, IGF2BP3, ILF3, IREB2, LARP1, LARP4,
LARP4B, LOC119866566, LOC119874304, LOC119878910, LOC119881680, LOC480466, MEX3D, NUCLEOLIN, PABPC1L, PABPC4, PABPC4L, PABPC5, PRRC2A, RBM24, RBM44, RBMS2, RNF20, RNF40, SECISBP2, SECISBP2L, SERBP1, SHFL, SYNCRIP, TAF15, TIA1,
TIAL1, TRNAS-AGA, TRNAS-UGA, TUT1, UNK, UTP23, ZNF385A

Identifier: GO:0003729
Parent terms: is a RNA binding
Child terms with annotated genes: mRNA 3'-UTR binding (94); iron-responsive element binding (2); triplet codon-amino acid adaptor activity (2); selenocysteine insertion sequence binding (2); mRNA 5'-UTR binding (13); mRNA cap binding (2); mRNA CDS binding (2); sequence-specific mRNA binding (7)
